Organism: Homo sapiens
Source: miEAA, miRPathDB GO Biological process mature

microRNAs (1):
hsa-miR-130a-3p

microRNA set: regulation of excretion
